negative regulation of amyloid-beta formation (GO:1902430)
Homo sapiens, miEAA, GO Annotations indirect mature

microRNAs (422):
hsa-miR-4510, hsa-miR-506-5p, hsa-miR-1306-5p, hsa-miR-3197, hsa-miR-211-3p, hsa-miR-451b, hsa-miR-4781-5p, hsa-miR-491-5p, hsa-miR-2392, hsa-miR-3150b-3p, hsa-miR-576-5p, hsa-miR-525-5p, hsa-miR-29a-3p, hsa-miR-23a-3p, hsa-miR-200b-3p, hsa-miR-186-3p, hsa-miR-1229-3p, hsa-miR-4458, hsa-miR-6838-5p, hsa-miR-26a-5p, hsa-miR-581, hsa-miR-4330, hsa-miR-6501-3p, hsa-miR-4524a-5p, hsa-miR-584-5p,
hsa-miR-6779-5p, hsa-miR-103a-3p, hsa-miR-30c-5p, hsa-miR-296-5p, hsa-miR-17-5p, hsa-miR-28-5p, hsa-miR-485-5p, hsa-miR-4524b-5p, hsa-miR-4733-5p, hsa-miR-6870-3p, hsa-miR-423-5p, hsa-miR-890, hsa-miR-148a-3p, hsa-miR-3689a-3p, hsa-miR-625-5p, hsa-miR-320a-3p, hsa-miR-6868-5p, hsa-miR-140-5p, hsa-miR-874-3p, hsa-miR-4649-3p, hsa-miR-5589-5p, hsa-miR-6840-3p, hsa-miR-526b-3p, hsa-miR-376c-3p, hsa-miR-6889-5p,
hsa-miR-301a-3p, hsa-miR-203a-3p, hsa-miR-7156-5p, hsa-miR-133a-3p, hsa-miR-214-5p, hsa-miR-7151-3p, hsa-miR-125a-3p, hsa-miR-6721-5p, hsa-miR-4443, hsa-miR-5680, hsa-miR-802, hsa-miR-3143, hsa-miR-5688, hsa-miR-340-5p, hsa-miR-326, hsa-miR-4477a, hsa-miR-4496, hsa-miR-5787, hsa-miR-6883-5p, hsa-miR-512-3p, hsa-miR-127-5p, hsa-miR-484, hsa-miR-6884-5p, hsa-miR-4697-5p, hsa-miR-548aw,
hsa-miR-4662a-5p, hsa-miR-6873-5p, hsa-miR-132-3p, hsa-miR-6765-5p, hsa-let-7e-5p, hsa-miR-150-5p, hsa-miR-302c-3p, hsa-miR-3689c, hsa-miR-3913-5p, hsa-miR-4755-3p, hsa-miR-603, hsa-miR-4684-3p, hsa-miR-5692a, hsa-miR-6129, hsa-miR-101-3p, hsa-miR-539-5p, hsa-miR-190a-3p, hsa-miR-506-3p, hsa-miR-335-3p, hsa-miR-199a-5p, hsa-miR-4447, hsa-miR-650, hsa-miR-522-3p, hsa-miR-6846-5p, hsa-miR-98-5p,
hsa-miR-130b-5p, hsa-miR-3158-3p, hsa-miR-6851-5p, hsa-miR-4284, hsa-miR-520h, hsa-miR-203b-3p, hsa-miR-6742-5p, hsa-miR-3679-5p, hsa-miR-199b-3p, hsa-miR-6768-3p, hsa-miR-4271, hsa-miR-4438, hsa-miR-455-3p, hsa-miR-106b-5p, hsa-miR-183-5p, hsa-miR-6785-5p, hsa-miR-188-3p, hsa-miR-6824-3p, hsa-miR-520d-3p, hsa-miR-520g-3p, hsa-miR-4723-5p, hsa-miR-3691-3p, hsa-miR-3666, hsa-miR-454-3p, hsa-miR-548f-5p,
hsa-miR-4711-3p, hsa-miR-421, hsa-miR-5010-5p, hsa-miR-297, hsa-miR-3659, hsa-miR-126-3p, hsa-miR-205-5p, hsa-miR-5197-3p, hsa-miR-4728-5p, hsa-miR-6751-5p, hsa-miR-6788-5p, hsa-miR-93-5p, hsa-miR-7855-5p, hsa-miR-584-3p, hsa-miR-22-3p, hsa-miR-7155-3p, hsa-miR-4719, hsa-miR-6739-3p, hsa-miR-1272, hsa-miR-1277-5p, hsa-miR-196b-5p, hsa-let-7i-5p, hsa-miR-149-3p, hsa-miR-4694-5p, hsa-miR-505-3p,
hsa-miR-1255a, hsa-miR-6811-3p, hsa-miR-887-5p, hsa-miR-6499-3p, hsa-let-7f-5p, hsa-miR-128-3p, hsa-miR-6848-5p, hsa-miR-4757-5p, hsa-miR-5093, hsa-miR-212-5p, hsa-miR-503-5p, hsa-miR-6871-5p, hsa-miR-3667-3p, hsa-miR-221-5p, hsa-miR-4505, hsa-miR-7847-3p, hsa-miR-764, hsa-miR-4488, hsa-miR-2861, hsa-miR-16-5p, hsa-miR-431-5p, hsa-miR-3612, hsa-miR-567, hsa-miR-7106-5p, hsa-miR-1273h-5p,
hsa-miR-520a-5p, hsa-miR-4725-3p, hsa-miR-574-3p, hsa-miR-1255b-5p, hsa-miR-6515-5p, hsa-miR-302b-3p, hsa-miR-7-1-3p, hsa-miR-520a-3p, hsa-miR-6780b-5p, hsa-miR-6755-3p, hsa-miR-3122, hsa-miR-215-5p, hsa-miR-1260b, hsa-miR-18a-3p, hsa-miR-640, hsa-miR-4635, hsa-miR-4486, hsa-miR-574-5p, hsa-miR-519b-3p, hsa-miR-6514-3p, hsa-miR-145-5p, hsa-miR-20a-5p, hsa-miR-1265, hsa-miR-338-5p, hsa-miR-192-5p,
hsa-miR-4295, hsa-miR-6771-3p, hsa-miR-24-3p, hsa-miR-330-5p, hsa-miR-204-5p, hsa-miR-4753-5p, hsa-miR-3189-3p, hsa-miR-1249-5p, hsa-miR-6134, hsa-miR-25-5p, hsa-miR-129-5p, hsa-miR-590-3p, hsa-miR-483-3p, hsa-miR-3191-5p, hsa-miR-106a-5p, hsa-miR-224-3p, hsa-miR-936, hsa-miR-3151-5p, hsa-miR-6764-3p, hsa-miR-373-3p, hsa-miR-486-3p, hsa-miR-619-5p, hsa-miR-665, hsa-miR-372-3p, hsa-miR-190b-5p,
hsa-miR-26b-5p, hsa-miR-8085, hsa-miR-519a-3p, hsa-miR-3605-5p, hsa-miR-760, hsa-miR-497-5p, hsa-miR-3934-5p, hsa-miR-124-3p, hsa-miR-6731-5p, hsa-miR-6799-5p, hsa-miR-6880-5p, hsa-let-7b-5p, hsa-miR-6821-3p, hsa-miR-21-5p, hsa-miR-125b-1-3p, hsa-miR-6796-5p, hsa-miR-146a-5p, hsa-miR-5000-5p, hsa-miR-6878-3p, hsa-let-7g-5p, hsa-miR-4662b, hsa-miR-3065-5p, hsa-miR-3125, hsa-miR-7160-5p, hsa-miR-615-3p,
hsa-miR-195-5p, hsa-miR-324-5p, hsa-miR-6086, hsa-miR-148b-3p, hsa-miR-196a-5p, hsa-miR-4749-5p, hsa-miR-190a-5p, hsa-miR-302a-3p, hsa-miR-20b-5p, hsa-miR-5698, hsa-miR-199b-5p, hsa-miR-490-3p, hsa-miR-4478, hsa-miR-6133, hsa-miR-519d-3p, hsa-miR-1305, hsa-miR-4662a-3p, hsa-miR-5011-5p, hsa-miR-4302, hsa-miR-34a-5p, hsa-miR-6847-3p, hsa-miR-571, hsa-miR-3175, hsa-miR-4525, hsa-miR-4775,
hsa-miR-1275, hsa-miR-155-5p, hsa-miR-7109-5p, hsa-miR-298, hsa-miR-30c-1-3p, hsa-miR-130b-3p, hsa-miR-302a-5p, hsa-miR-3156-3p, hsa-miR-409-3p, hsa-miR-199a-3p, hsa-miR-1286, hsa-miR-6513-5p, hsa-miR-302c-5p, hsa-miR-892c-5p, hsa-miR-145-3p, hsa-miR-6803-5p, hsa-miR-33a-5p, hsa-miR-144-5p, hsa-miR-4259, hsa-miR-6735-3p, hsa-miR-6504-3p, hsa-miR-30c-2-3p, hsa-miR-7-2-3p, hsa-miR-193b-3p, hsa-miR-7158-3p,
hsa-miR-299-3p, hsa-miR-4426, hsa-miR-7977, hsa-miR-4694-3p, hsa-miR-4643, hsa-miR-4661-3p, hsa-miR-200c-3p, hsa-miR-8073, hsa-miR-548g-5p, hsa-miR-1228-5p, hsa-miR-3916, hsa-miR-6790-3p, hsa-miR-378a-5p, hsa-miR-548aj-5p, hsa-miR-4647, hsa-miR-30b-3p, hsa-miR-2467-3p, hsa-miR-4731-5p, hsa-miR-3689b-3p, hsa-miR-3129-5p, hsa-miR-520c-3p, hsa-miR-378a-3p, hsa-miR-424-5p, hsa-miR-367-5p, hsa-miR-425-5p,
hsa-miR-646, hsa-miR-27a-3p, hsa-miR-548x-5p, hsa-miR-375-3p, hsa-miR-6507-5p, hsa-miR-6744-3p, hsa-miR-4753-3p, hsa-miR-922, hsa-miR-6127, hsa-miR-502-5p, hsa-miR-9500, hsa-miR-377-5p, hsa-miR-6516-5p, hsa-miR-3116, hsa-let-7c-5p, hsa-miR-605-5p, hsa-miR-3680-5p, hsa-miR-300, hsa-miR-4665-5p, hsa-miR-222-5p, hsa-miR-744-5p, hsa-miR-3678-3p, hsa-miR-1468-3p, hsa-miR-518c-5p, hsa-miR-5089-5p,
hsa-miR-520e-3p, hsa-miR-7-5p, hsa-miR-1185-5p, hsa-miR-6817-3p, hsa-miR-6807-5p, hsa-miR-4480, hsa-miR-3136-3p, hsa-miR-7111-5p, hsa-miR-5090, hsa-miR-4472, hsa-miR-15a-5p, hsa-miR-10a-3p, hsa-miR-4680-5p, hsa-miR-6506-5p, hsa-miR-450a-1-3p, hsa-miR-6797-5p, hsa-miR-671-5p, hsa-miR-15b-5p, hsa-miR-495-3p, hsa-miR-4798-3p, hsa-miR-1237-5p, hsa-miR-520b-3p, hsa-miR-6783-5p, hsa-miR-873-5p, hsa-miR-4273,
hsa-let-7d-5p, hsa-miR-7110-3p, hsa-miR-302e, hsa-miR-6760-5p, hsa-miR-130a-3p, hsa-miR-6777-5p, hsa-miR-6780a-5p, hsa-miR-33b-5p, hsa-miR-1908-5p, hsa-miR-3689d, hsa-miR-18b-5p, hsa-miR-6859-5p, hsa-miR-6130, hsa-miR-5187-5p, hsa-miR-4254, hsa-let-7a-5p, hsa-miR-4784, hsa-miR-8485, hsa-miR-6867-5p, hsa-miR-5006-5p, hsa-miR-135a-5p, hsa-miR-4500, hsa-miR-3152-3p, hsa-miR-302d-3p, hsa-miR-6870-5p,
hsa-miR-4320, hsa-miR-6873-3p, hsa-miR-7159-5p, hsa-miR-382-5p, hsa-miR-3688-3p, hsa-miR-4700-5p, hsa-miR-519c-3p, hsa-miR-3148, hsa-miR-4722-5p, hsa-miR-223-5p, hsa-miR-1-3p, hsa-miR-301b-3p, hsa-miR-335-5p, hsa-miR-3929, hsa-miR-125a-5p, hsa-miR-4706, hsa-miR-6775-5p, hsa-miR-6793-3p, hsa-miR-6878-5p, hsa-miR-4511, hsa-miR-5586-3p, hsa-miR-1260a
